GO term: tRNA methyltransferase complex
Species: Danio rerio
Database: Gene Ontology annotations
Description: A multimeric protein complex involved in the methylation of specific nucleotides in tRNA.
Identifier: GO:0043527
Parent terms: is a methyltransferase complex
Child terms with annotated genes: tRNA (m1A) methyltransferase complex (2); tRNA (m7G46) methyltransferase complex (2)
Aspect: cellular component
Evidence codes: IBA biological aspect of ancestor; IEA electronic annotation

Genes annotated directly (5):
- thumpd2 (THUMP domain containing 2): part of, IEA
- thumpd3 (THUMP domain containing 3): part of, IEA
- wdr4 (WD repeat domain 4): part of, IBA
- trmt11 (tRNA methyltransferase 11): part of, IEA
- mettl1 (methyltransferase 1, tRNA methylguanosine): part of, IBA

Further genes annotated to more specific terms (2):
- trmt61b (tRNA methyltransferase 61B)
- trmt6 (tRNA methyltransferase 6 non-catalytic subunit)
